protein phosphatase inhibitor activity
Candida tropicalis MYA-3404, Gene Ontology annotations

Binds to and stops, prevents or reduces the activity of a protein phosphatase.

Identifier: GO:0004864
Synonyms: phosphoprotein phosphatase inhibitor activity
Parent terms: is a phosphatase inhibitor activity; is a protein phosphatase regulator activity
Aspect: molecular function
Evidence codes: IEA electronic annotation

Genes annotated directly (1):
- CTRG_00305 (uncharacterized protein): enables, IEA
